Organism: Homo sapiens
Source: miEAA, TransmiR Transcription factors precursor

microRNAs (1):
- hsa-mir-4485

microRNA set: NR1D1
